Transcription factor: ZNF714 (zinc finger protein 714)
Species: Homo sapiens
Database: ChEA3, ARCHS4 co-expression library
Content: the 300 genes whose expression follows the factor's most closely across public RNA-seq samples

Co-expressed genes (300):
AK4P6, L3MBTL4, SLC29A4P1, HMGB1P7, NALCN, ZNF431, NUCB1, ZBTB8B, SDF4, SNRPCP6, ZNF793, TMEM106A, ZNF738, ZNF850, SCML2, ISY1-RAB43, FAM221A, RAB5C, RAB1B, SZRD1, ZNF891, APH1A, ZNF713, GNB2, CA5A,
ZBTB8A, MINK1, MOGS, NPFFR1, GRINA, PPP1R9B, RAB35, UPF1, ZNF774, CHMP4B, NANOG, NFE2L1, MRPL42, ATXN7L3, DPY19L3, CAPNS1, HELLS, SEC61A1, P4HB, WDR1, PCDHA4, LAMP1, FLII, MGAT4B, RNFT2,
SKA1, ZNF519, AKT1, ANXA6, PRKCSH, EIF4E, GANAB, MYH9, ANXA11, ZNF556, TAOK2, ZNF675, CHPF2, BAG6, MMS22L, CCDC90B, PLEKHM2, LASP1, GJC1, TCF23, TMEM259, INPPL1, EHBP1L1, ZNF37BP, KIR3DX1,
PRKACA, MCF2L2, CENPB, U2AF2, TLE5, LRP10, RPAIN, PCLAF, ZNF814, CXADR, HRK, ZNF8, GLB1L3, CCDC122, PPP6R1, YKT6, TFE3, PNPLA6, ARHGDIA, EIF4A2P2, CENPK, MPV17L, TLN1, P2RX5-TAX1BP3, SH3BP5L,
CCDC150, NELFB, ATAD5, TSLIG3C, ORC4, CBX5, FBRS, XPNPEP3, GNAI2, ZNF665, ZBTB7B, RPS6KA4, ZNF121, TERF1, RO60, SBNO2, PAAF1, HCAR1, PLXNB2, ZNF382, CIC, GNB1, CLPTM1, ZNF826P, GABPB2,
DNAJC5, FGF13, ZDHHC5, KATNBL1, HNRNPUL2-BSCL2, FAM120A, NOP9, ZNF506, ZNF43, TAF8, ZNF426, AP4S1, PTPA, INTU, ZNF677, CANT1, FAM227A, ACBD7, GTF2IRD2, CCNB3P1, CFAP92, TCEANC2, MAPKAPK2, ARHGEF2, PKD1L2,
SLC35E3, ESRRA, PPP1R12C, SUN2, MSN, UBE2Z, ACADVL, TRAF7, OGFR, ATP1A1, PRPF19, XRCC2, TBC1D9B, SBF1, ERF, RPAP2, ZNF273, KNOP1, SRP9, STAT6, ODF2L, TMED9, AFG2A, NIBAN2, ADGRD2,
ARF3, ZNF587, NUGGC, SNRNP70, ZNF785, IRGQ, CFAP69, MYO1C, ASB3, ZBTB3, WNK3, TPD52L2, DNAJB2, OLA1P3, PCNX3, SINHCAF, ZNF320, ZNF562, LRRC57, METTL2A, ANAPC2, LINC02210, BLTP2, SCAF1, RXRA,
ZFP42, CTDNEP1, STMN1, HDLBP, PKN1, PCDHA9, RAPGEF1, LMF2, DVL1, METTL2B, KIF6, CAPN1, GEMIN6, HDAC2, CDC42BPB, TRIM73, FSIP2, ZNF829, NR6A1, NOMO2, MVP, TRIM25, INTS1, EFCAB12, ELF4,
SART1, ADAM15, HTN1, SOX4, TMEM212, SLC39A7, CSNK1G2, CAPZB, ARAP1, SEPTIN9, TMSB15A, PXN, AGO3, MAP7D1, DRAXIN, TGFBR2, CORO1B, SUPT6H, KCTD19, ZNF865, ZDHHC15, ZNF626, TMEM63B, ZNF100, LYRM4,
GRK2, SLC38A10, UBXN2A, RER1, TMEM266, ZNF445, SHISA9, INF2, ZNF674, MORN3, FAM133B, TNIP1, METTL6, CYP27C1, PTGR2, PGAP6, SPC25, RCN2, EIF4G1, ACTN4, ZNF383, ZNF557, ADAMTSL3, CCDC169, DMAC2L,
IFT22, TNFRSF1A, ERGIC1, PBX2, RILPL1, NOL9, AKT1S1, LRRC59, ZNF724, SCYL1, SUZ12P1, ZDHHC7, ZNF260, CLUH, PACSIN2, FURIN, SMG5, PTPN23, WTIP, TLCD2, TRAPPC2, CRIPTO3, EFHD2, ZNF90, DNM2
